mmu-miR-679-5p
Mus musculus, DIANA-TarBase v9

Targets supported by HITS-CLIP (5):
- Hectd1 (HECT domain E3 ubiquitin protein ligase 1)
- Kmt2a (lysine (K)-specific methyltransferase 2A)
- Rcor1 (REST corepressor 1)
- Stk11 (serine/threonine kinase 11)
- Zfp507 (zinc finger protein 507)
